Organism: Homo sapiens
Source: miEAA, MNDR precursor

microRNAs (12):
- hsa-mir-124-3
- hsa-mir-1184-1
- hsa-mir-151a
- hsa-mir-371a
- hsa-mir-1972-1
- hsa-mir-451a
- hsa-mir-664a
- hsa-mir-124-2
- hsa-mir-486-1
- hsa-mir-663a
- hsa-mir-509-1
- hsa-mir-203a

microRNA set: Inflammatory Bowel Diseases
